Disease: mutilating palmoplantar keratoderma with periorificial keratotic plaques
Species: Homo sapiens
Database: GenCC gene-disease validity submissions
Identifier: MONDO:0019014

Genes (3):
- PERP (p53 apoptosis effector related to PMP22): supportive (autosomal dominant, Orphanet) PMID:30321533
- MBTPS2 (membrane bound transcription factor peptidase, site 2): supportive (autosomal dominant, Orphanet) PMID:22931912
- TRPV3 (transient receptor potential cation channel subfamily V member 3): strong (autosomal dominant, Ambry Genetics); strong (autosomal dominant, Genomics England PanelApp); supportive (autosomal dominant, Orphanet) PMID:22405088
